Organism: Homo sapiens
Source: LncTarD

Positively regulated targets (2):
- DNMT1 (DNA methyltransferase 1): Gastric cancer, interact with protein, cancer progression(+);p53 signaling pathway(-); PMID 33962804
- NPM1 (nucleophosmin 1): Hepatocellular carcinoma, cell proliferation(+);apoptosis process(-); Hepatocellular carcinoma, cell proliferation(+);cell growth(+); PMID 31406141, 34869051

Regulator (lncRNA or gene): SAMD12-AS1 (SAMD12 antisense RNA 1)
